Organism: Mus musculus
Source: Alliance of Genome Resources curated wild-type expression
Aspect: anatomical structure

Genes expressed here (1):
- Isl1 (ISL1 transcription factor, LIM/homeodomain): (TS21, knock-in reporter) PMID:23906961

Structure: dorsal meso-esophagus
Identifier: EMAPA:16704
Parent terms: part of esophageal region mesentery; part of esophagus mesentery
